Organism: Candida dubliniensis CD36
Source: Gene Ontology annotations
Aspect: biological process
Evidence codes: IEA electronic annotation

Genes annotated directly (2):
- PHO113 (acid phosphatase): acts upstream of or within, IEA
- PHO114 (Pho114p): acts upstream of or within, IEA

Further genes annotated to more specific terms (18):
CD36_18990 CD36_24710 CD36_52040 CD36_86130 CDC19 GLK4 GND1 GPD1 GPD2 GPM2 PDE1 PLB1 PLB2 PLB3 PLB4.5 PLB5 SPO1 TPI1

GO term: organophosphate catabolic process
The chemical reactions and pathways resulting in the breakdown of organophosphates, any phosphate-containing organic compound.
Identifier: GO:0046434
Synonyms: organophosphate breakdown; organophosphate catabolism; organophosphate degradation
Parent terms: is a catabolic process; is a organophosphate metabolic process
Child terms with annotated genes: phospholipid catabolic process (6); glycerol-3-phosphate catabolic process (2); inositol phosphate catabolic process (1); nucleoside phosphate catabolic process (10)
